GO term: pheromone response MAPK cascade
Species: Saccharomyces cerevisiae S288C
Database: Gene Ontology annotations
Description: A MAPK cascade containing at least the Fus3 MAP kinase. It starts with the activation of Ste20, a MAP4K, which activates Ste11, a MAP3K, which in turn activate Ste7, a MAP2K, which activates Fus3. The kinases in each tier phosphorylate and activate the kinases in the downstream tier. This MAPK cascade is triggered by a pheromone activating its G protein-coupled receptor, and results in cellular responses that lead to conjugation with cellular fusion.
Identifier: GO:0071507
Synonyms: conjugation with cellular fusion, MAPKKK cascade; MAPK cascade involved in conjugation with cellular fusion; MAPKKK cascade involved in conjugation with cellular fusion
Parent terms: is a MAPK cascade; part of conjugation with cellular fusion
Aspect: biological process
Evidence codes: IBA biological aspect of ancestor; IDA direct assay; IEA electronic annotation; IGI genetic interaction; IMP mutant phenotype; IPI physical interaction

Genes annotated directly (24):
- STE7 (mitogen-activated protein kinase kinase STE7): involved in, IDA PMID:8159759; IMP PMID:8159759; IDA (has input FUS3) PMID:8384702; IMP (has input FUS3) PMID:8384702; 5 more
- STE5 (Ste5p): involved in, IDA PMID:8062390
- STE2 (alpha-factor pheromone receptor STE2): involved in, IMP PMID:3037311
- PTP2 (tyrosine protein phosphatase PTP2): involved in, IMP PMID:9224718
- MSG5 (tyrosine/serine/threonine protein phosphatase MSG5): involved in, IMP PMID:8306972
- PTC1 (type 2C protein phosphatase PTC1): involved in, IMP PMID:20400943
- GET3 (guanine nucleotide exchange factor GET3): involved in, IMP PMID:18261907
- STE50 (Ste50p): involved in, IMP PMID:8793874
- PTP3 (tyrosine protein phosphatase PTP3): involved in, IMP PMID:9224718
- STE11 (mitogen-activated protein kinase kinase kinase STE11): involved in, IDA PMID:8159759; IMP PMID:8159759; IGI with STE7 PMID:8455599; IMP PMID:8455599; 2 more
- FUS3 (mitogen-activated serine/threonine-protein kinase FUS3): involved in, IDA PMID:8159759; IBA
- KSS1 (mitogen-activated serine/threonine-protein kinase KSS1): involved in, IBA
- STE18 (Ste18p): involved in, IGI with STE4 PMID:2107073; IMP PMID:3151178
- MF(ALPHA)1 (Mf(Alpha)1p): involved in, IMP PMID:3887136
- MDG1 (Mdg1p): involved in, IMP PMID:8914522
- CDC24 (Rho family guanine nucleotide exchange factor CDC24): acts upstream of or within, IGI with CDC42 PMID:7565673
- FYV5 (Fyv5p): involved in, IMP PMID:20195295
- SCP160 (Scp160p): involved in, IGI with GPA1 PMID:14536090
- MF(ALPHA)2 (Mf(Alpha)2p): involved in, IMP PMID:3887136; IEA
- RGA1 (GTPase-activating protein RGA1): involved in, IGI with CDC42 PMID:7498791
- MFA2 (mating pheromone a): involved in, IMP PMID:3285180
- MFA1 (mating pheromone a): involved in, IMP PMID:3285180
- STE3 (Ste3p): involved in, IMP PMID:3006051
- ADF1 (Adf1p): involved in, IMP PMID:20195295
